Structure: goblet cell
Species: Danio rerio
Database: Alliance of Genome Resources curated wild-type expression
Description: A cell of the epithelial lining that produce and secrete mucins.
Identifier: ZFA:0009094
Synonyms: chalice cell
Parent terms: is a mucus secreting cell; part of epithelium
Aspect: zebrafish anatomy

Genes expressed here (2):
- agr2 (anterior gradient 2): (Larval:Day 4, immunohistochemistry) PMID:22514630; (Larval:Day 4, RNA in situ) PMID:22514630; 3 more
- insl5a (insulin like 5a): (Adult, RNA in situ) PMID:29319231
